Organism: Homo sapiens
Source: miEAA, NPInter mature

microRNAs (68):
hsa-miR-16-1-3p, hsa-miR-299-3p, hsa-miR-335-3p, hsa-miR-195-3p, hsa-miR-377-3p, hsa-miR-34b-3p, hsa-miR-296-3p, hsa-miR-141-3p, hsa-miR-431-5p, hsa-miR-526b-3p, hsa-miR-548i, hsa-miR-548c-3p, hsa-miR-145-3p, hsa-miR-15b-5p, hsa-miR-497-3p, hsa-miR-548j-5p, hsa-miR-491-3p, hsa-miR-532-3p, hsa-miR-548d-3p, hsa-miR-521, hsa-miR-4251, hsa-miR-6088, hsa-miR-2355-5p, hsa-miR-186-3p, hsa-miR-4323,
hsa-miR-373-3p, hsa-miR-423-5p, hsa-miR-106b-3p, hsa-miR-539-5p, hsa-miR-1321, hsa-miR-193b-3p, hsa-miR-765, hsa-miR-211-3p, hsa-miR-205-5p, hsa-miR-200b-3p, hsa-miR-548h-5p, hsa-miR-429, hsa-miR-424-5p, hsa-miR-548b-3p, hsa-miR-326, hsa-miR-139-3p, hsa-miR-187-3p, hsa-miR-6866-3p, hsa-miR-5195-3p, hsa-miR-149-3p, hsa-miR-1183, hsa-miR-103a-2-5p, hsa-miR-200c-3p, hsa-miR-520a-5p, hsa-miR-4270,
hsa-miR-302a-3p, hsa-miR-519d-3p, hsa-miR-135b-5p, hsa-miR-548w, hsa-miR-204-3p, hsa-miR-29a-5p, hsa-miR-874-3p, hsa-miR-29b-2-5p, hsa-miR-503-3p, hsa-miR-3184-3p, hsa-miR-559, hsa-miR-548a-5p, hsa-miR-330-3p, hsa-miR-200a-3p, hsa-miR-197-3p, hsa-miR-25-3p, hsa-miR-31-5p, hsa-miR-92b-3p

microRNA set: PHB2
